laterodorsal nucleus
Mus musculus (genes given as human orthologs), Harmonizome dataset Allen Brain Atlas Adult Mouse Brain Tissue Gene Expression Profiles

Set type: tissue
Association: gene-tissue associations by differential expression of gene across tissues
Measurement: gene expression by in situ hybridization

High expression (538):
RPH3A, AMPH, ZNF706, ADORA1, RAB7A, NAPA, MED29, GLRX2, TMEM106B, IRF8, ROBO1, ARL6IP1, CLU, CD109, SEPHS2, FBXO11, SCAI, FLAD1, IGF1R, RSPO1, VCP, CAMK1D, RAMP3, DCUN1D3, MOB1A,
DCLRE1B, RAB1A, ZMYND8, ATRX, DNAJA2, WAC, RHOB, IYD, ST6GALNAC2, PDHB, FAM91A1, TPRG1L, TOP1, TPST1, KCNQ2, SPAG9, NPC2, EIF4A1, MYO5C, EXTL3, GSPT1, RABGAP1L, OGFRL1, ZAN, OXCT1,
INPP5A, ALAS1, POU5F2, EIF4G1, RALGAPA1, TYK2, DGKI, OXSR1, KCNJ13, PEBP1, AOPEP, PHYH, CORO1B, CEP57L1, CA12, ANXA10, TRHDE, PTPRS, DYNC1H1, GRID1, FH, MBNL2, ORC2, WFDC2, ZFP91,
RNF122, REPS2, POLB, GPR155, GNL2, TBL1XR1, PMM1, SYCP1, ERCC1, LPL, PEAK1, LAMA5, ARFGAP2, ACVR1, AHCYL2, ARL6IP5, PPFIA3, ZNF277, KLHL2, BOK, GATAD2B, BORCS5, LRRN2, UBE4B, ANXA7,
GOLGA2, CRTC1, NDST1, NDUFAF4, COMMD3, TADA1, TENT4B, PDHA1, TRPV4, MRPS17, TTC13, CTNNB1, IMP3, DNMT3L, TRIT1, HDAC1, NUDT19, EYA1, PDZD11, CCBE1, QRICH1, WDR54, PRKCD, FYN, CYB561,
PLEKHG1, DRC7, XPNPEP1, PSMD2, RNMT, VPS26C, CENPC, ERO1B, CNDP2, FLCN, COPZ2, OR52B4, TBC1D22B, DOHH, RPL31, RNF182, RENBP, TAGAP, GTSF1, GATD1, HILPDA, GRM1, ARTN, UEVLD, PPP4R4,
RICTOR, STRAP, CSTF2T, LEF1, TIPE3, MLLT3, P4HB, CD9, ORAI2, SF3B3, CDK14, SLC25A51, SIAH1, TOMM34, ECRG4, ATG9A, C11orf87, CAMSAP2, TXN2, KRT18, OR14J1, DDAH1, CHST2, GSS, PLEKHA5,
NUDT3, SMAD3, SRPK1, MGAT4A, STXBP4, GPC1, SH3BGRL3, NPY2R, STUM, SORT1, PCOLCE2, ERN2, CBY1, TARDBP, STRA6, VWA3B, NCEH1, EIF1AY, CACHD1, NDUFB7, C16orf78, FUCA1, PPIB, ACSL3, TUBGCP6,
KCNS2, CSRP1, FGD4, TMEM38A, ZFAND1, CDK11A, RBFOX1, SLC45A1, ADARB2, CTTN, CALML4, DYRK1A, GPR68, TMEM131, SAMD5, SECISBP2L, SOCS6, AGO1, FLNB, ADIPOR1, PPP1CB, RWDD1, RAB3IP, SLC13A4, TGFBR3,
RBM5, ACTR1A, ATG3, ST7, CADM2, PBXIP1, SERPINA7, IGFBP2, ANAPC7, SLC31A1, CWH43, KLK8, ANXA6, HEPH, ARPC5, HNRNPAB, CARS1, ULK4, SNX15, ARHGEF17, YEATS2, TMEM151A, ASH1L, EZH1, TCN2,
IL1R1, MARS2, CLSTN2, ARCN1, ZNF518B, EQTN, SLC1A5, CAB39L, QTRT1, RAB3GAP2, CPOX, UBE2G1, NR4A3, UNC5C, MCU, EIF4E2, RAB5C, MRO, RASL11A, TM9SF3, SPCS1, MED28, SIK3, P2RX4, ZFAND6,
GBE1, HERPUD1, ARHGAP39, ST13, PCNX1, MYCL, PRLR, CNTN4, PTOV1, LATS2, OR6N1, ARHGEF26, BRINP1, CLVS2, ZRANB1, SGK1, SRSF6, SMO, CD82, KLHL22, RAPH1, KBTBD2, EEF2KMT, SETD1A, FMC1,
U2AF2, NCDN, IAH1, PTPN4, COLGALT2, OR51I1, OTX2, TNFRSF25, AP1S1, RELCH, BOD1, ATP7A, RAP1B, TAB2, CERS6, SLC39A12, RAB4A, AKAP11, CARNMT1, RANBP10, NECTIN3, FAAH, RBM47, TOR1AIP2, KDELR1,
KCNQ3, MMP23B, MTA2, STAG2, CNKSR2, RAP1GDS1, ERGIC2, FKBP9, ZGPAT, SLC12A2, CHRNA4, AK4, CRLF1, ATG13, SBF1, ENAH, ID4, GP9, CNTN1, CTDNEP1, MCTS1, VPS13C, FOXK1, CYB5R4, SMAD4,
PHF12, SKIC2, DESI2, CKAP5, MICOS13, SNTA1, SERINC3, SIPA1L3, TBC1D15, UBA3, DERL1, PRRC1, MARCHF9, CHKA, SPAG8, MFAP3, CHST11, C7orf25, CFAP36, OSTM1, SOSTDC1, TNXB, SLC5A12, NCAPD3, ZNF688,
SLC35E2B, MRPL41, RGS16, ADAMTS19, TXNL4B, ATP2A2, NUP85, CFAP126, LRTM2, CLDN2, PANK1, NT5DC3, RAB5IF, SYT9, GADD45A, DLG5, PPP1R37, MFAP4, SMOC2, EEF1G, UBE2B, SHC2, ANAPC1, WWC1, TLCD4,
UQCC2, ZFC3H1, SAP30BP, ADGRA1, ZAR1, VPS4B, ACAA2, GPR12, SLC50A1, ZNF507, POP7, FABP1, PSEN2, TMEM72, ADNP2, DSTN, H1-6, NRIP3, BOP1, DCAKD, SPNS3, PPP2R5B, LAMC3, POLR1G, ARL8A,
KATNAL1, MYO5A, MTMR12, RPE65, ZMAT4, ZBTB25, DUOX1, DR1, ANKRD34C, CACNA1C, FBXW4, FNDC4, PFKL, ARHGAP23, TSPAN33, TP73, SNUPN, KDM3B, CDC26, DCTN3, RMI1, WNK2, PCDHB8, PKP2, SLC39A13,
IL27, INPP4A, ARSJ, PGK1, STON1, FBXL14, PSMD12, ESYT2, PURG, SSUH2, NRN1, KIF1C, SCN2B, GLB1, OTUD4, KMT5A, ARHGEF25, GPR107, FKBP15, TSSK1B, MAP3K2, TAFA4, NLRP12, SLITRK6, SETD3,
TNFAIP8, SLC2A6, SNIP1, PDCD4, NEK1, NUP153, KLHL27, IQCJ, RRAD, EHD3, IRAG1, DGKE, PSMA1, SPA17, ANKMY1, SCTR, MFRP, P4HTM, CDH9, NRN1L, DISP2, PPP2R5E, BSN, JAM3, DUSP19,
CYP2C18, TTC19, NID2, TUBGCP2, PPP1R21, SPATS2, TCEANC2, ASPSCR1, COX7A1, ACBD7, GIMAP6, EML3, NIN, ZCCHC4, TCP11L2, UQCRC2, GNB1, MB21D2, NUPR2, NTNG1, ACE, PRPS2, PDE7B, SPATA25, BMF,
DRAP1, SLC26A11, PDHX, C1orf216, MED25, AP5B1, POLD4, NGF, TRPM3, KCNC2, TTC38, SPRY4, CAPN5

Low expression (623):
SORCS1 BHLHE23 TNFSF15 CCDC83 SHH EBF1 APOA5 ZP2 TGIF2LX TH KCNH7 ADAM7 ART5 PAX9 IQCH CD300LF ZNF516 ANKRD1 SEMA3A PJA1 BTG4 IGF1 CDH7 PARM1 CST5
GFPT2 PCSK9 CRH REST RHBDF1 GHRL GRP MYO1F RGS10 CDH18 AURKC C1QTNF3 CLDN9 ETV6 CYP7A1 CRHR1 MYBBP1A STARD3NL LHX5 BRCA1 RFX1 LRIT2 ABCC9 TRIQK FOXD1
THBD TAS2R4 COQ4 SCG2 MYBPH PDE3B MLXIPL FGFRL1 MYO1G LRRC69 GNAT1 REX1BD MYL2 GRTP1 ARHGEF16 MINDY4 SLC25A43 GRIK1 RIOK1 SETBP1 LGR5 ZSWIM3 ETAA1 RHCG SESN3
PRSS12 C1D TRHR TNNI3K TBX10 SYT4 SAMD11 SFRP4 CHRNB1 ASCL2 TMEM240 CAMP MCTP1 RNF138 PTPRH INA IFT70A C14orf180 GFM2 DET1 IZUMO1R SLC9B2 SERPINA12 PTGER2 TMC1
GRIP2 NDNF RBL1 AP1M2 SPACA7 RAB29 SLC6A3 RXFP1 PTCD2 TAF1D CRADD MEIS3 WDR76 MAFK MINAR1 RDH12 GPRASP1 PRNP SAXO1 ADCY7 CERS3 DNAAF6 HSPA13 RCAN1 HOXA4
FAM241B GRID2 KCNC4 ICAM1 ERP29 CST11 ISY1-RAB43 YDJC BCL10 SZT2 HS3ST2 IL33R KBTBD11 PRPF3 ZNRD2 SHCBP1L TMEM64 LYSMD3 MAB21L1 GPR45 ATG2B PDCD1LG2 SYCE1 NHLH1 SLAMF9
LRRC45 ITGB6 NEGR1 GLI3 ATXN7L3B GPR141 OR52D1 DSC3 KCNT1 CNR1 GABRG2 RPAP1 PENK SF3A3 GLRA3 IRGC FOXB1 DTX1 SLC47A1 SPRR1A KRT14 TMPRSS7 PLAC8 GMDS CRX
HOXD10 BTLA CNN1 SERPINI1 AHSG GP1BB PHAX ZNF503 ADGRL2 TFAP2E C5orf63 TRIB1 EIF5 PABPC4 FGR GRXCR2 TMEM11 RHBG ATP5IF1 PPP1R3B GJD2 TMEM94 NME8 SGCG ZBTB24
ADSS1 TRAPPC3L PRPH2 PFKFB2 PLAAT5 LYZL6 PTCHD1 DLX1 THOC5 BHMT2 NAA16 CDX2 C4orf33 TMBIM4 ART3 CCN3 NLRC4 CLEC1B SLIRP PCTP MC4R MTF2 MCOLN3 KHDRBS2 ITLN1
RBFOX2 SNRPD2 PAGR1 ALDH1A3 TNFRSF21 CYP26A1 CPA5 CHST6 RRM1 ZBED5 ERAS SCN9A S100A10 UBQLN1 EFNA5 RNF40 CDYL2 ADAMTS5 CRACR2A FXYD6 WASHC1 PDSS2 CDKN2B ALKBH4 MBD3L1
TMEM117 RPS26 ZNF394 ALDH9A1 PRG3 DNASE1 RIPPLY3 KISS1 UTRN SLITRK1 SGCD THAP1 ZMIZ1 MRPL37 ACTG1 ANKRD17 SF3A1 PLIN2 TNFAIP2 LHX4 KIF23 COL24A1 LSM12 POLD2 AP1G1
NAA60 SLC22A12 HECTD2 USP49 WTIP STC1 ARHGDIG WT1 STXBP2 GCNT2 BPTF FAM110C MTRES1 RELN GLIS1 ESYT3 SLC32A1 NUP43 FKBP6 MSTO1 TTLL3 TGM5 PRSS50 GPR85 YWHAG
MAST1 IFIT1 NHERF4 ITGA10 CD300LB MYOT KLRG1 TBATA SSBP2 CAPN7 INSYN2A SGCZ NKG7 CAPZA3 MST1 SH3BP5L TMEM236 CRISP2 KPLCE RP9 LMAN1L UXT DMAC2 ADM RNF208
ASCC3 ACOT12 ARHGAP33 ABCB11 ADAMTS1 CNGB3 CCL28 PTGS1 TRIM63 TBPL2 BMP8A TMEM39A HOXA3 CCDC154 EPB41L1 TRAM2 GDF5 WFDC1 ASAH1 F2RL2 GK5 CD84 HES3 TLX2 BIVM
CDKN1A HCAR2 ZBTB7A MNX1 TMEM242 C10orf71 ASB6 GET1 NEUROD4 RWDD2B TRPV6 CALCB ENTPD8 AGPAT2 HDAC10 ZBTB1 CASTOR2 KLK3 LINS1 LY9 RORC ARSI HOXC6 BATF3 CDH4
DTYMK LOC730159 PLET1 TAP2 BMP2K CASS4 BBS10 RADIL TMEM54 YWHAH IQCF1 TRAF7 DCAF11 SCYL1 S100G GTF2F1 PCDH11X CDC14B WNT1 LIG1 GOLGA7B GSC ITGA2B TAF12 ZG16
KISS1R USO1 ABTB2 TDRD6 CLK2 NDST4 CHEK1 SCAMP3 MRNIP USP16 PAX8 ERCC6L CMTM4 ADAM11 CXCL10 GNG3 ARMC12 RFTN1 DDX42 DUSP10 PPM1G IDH3A USP24 KCNK13 HIP1
PRAP1 MANSC1 CCDC6 BIRC3 EFHD1 TMEM160 CLEC12A BTNL9 IL38 CCDC32 BIRC2 RHBDD1 GJB2 STOM USP53 SLC38A4 BEST2 MAT1A KREMEN2 GNRH1 GFI1B FRG1 FBLN2 TULP3 CD274
ASB9 NCAPG EXOC7 TLX1 SNRPN C14orf39 LEFTY2 ARHGAP27 TRA2B PSAPL1 SLF2 RHBDL3 OGFOD2 ARMC8 LCTL COL11A1 MEST ASB5 CPA6 CASP9 ABHD10 SERPINI2 NR2E1 GSC2 CCNK
P3H1 PKDREJ NMUR2 FCN1 PMCH MUC6 SGO2 DCTD SPATA31F1 MAP2K3 OTOF CXCL2 ACSF3 CCDC28B BEND7 SFRP1 SLC12A1 CACUL1 SCNN1G CYTIP SPATA9 MAMSTR GPR162 HTR2A THAP2
VAV1 WNT3A SYNC DAP SMAD5 PPP2R1A PES1 SAMD3 ZDHHC5 FOXD3 TBXAS1 RUNX1 WNT16 E2F2 PLPP7 ADAM2 LOXL4 CLN3 RHOQ ALDH1L2 PRKACB PLA1A NDUFAF2 CHAC1 MYBPC3
GAS1 PYGL ADAM17 DHTKD1 FGF21 ALDH3A1 EHD2 CCDC15 PLEKHM1 CNGA2 VSX1 APLF BUB1B HAX1 DLX3 TLR2 IL21 CBLC PYY SMOC1 CCSER1 GPR149 EPB42 CRYGB GRPR
CFDP1 IL20RB CALR3 SLC6A18 TMCC3 CSTF2 PPWD1 NDUFA9 ZMYM3 MIB2 HP1BP3 CEP68 SLC35A5 LGALS1 LRRC63 SEC61B PDXK SDR16C5 OPN1LW ERCC8 MPPE1 RMND1 EHF TCTA VN1R4
STX1B RIDA TUT1 MALL PAICS GATC GAD1 PADI4 HNF1A ULK3 GPX3 CUL5 DPP4 IRX2 SLC24A1 FSCN2 LDB2 RNF168 KLHL36 IL17RA POLH AGGF1 PPP3R2 UPF1 CHD2
IRX1 PER2 CYTL1 PAK3 DPEP3 GAL TTC29 LYZL4 DEDD SMURF1 PLXNA3 BRCA2 MKLN1 AURKAIP1 ZNRF1 VMO1 BNIP3L MAPK12 KDM5A ALPK1 ANKRD13D DNAJC9 CD36
